Organism: Mus musculus
Source: CellMarker 2.0
Tissue: Lung
Condition: normal

Marker genes (314):
- Chdh: single-cell sequencing (PMID 30069046)
- Bak1: single-cell sequencing (PMID 30069046)
- Sec11c: single-cell sequencing (PMID 30069046)
- Bmi1: single-cell sequencing (PMID 30069046)
- Tmem35a: reported as Tmem35; single-cell sequencing (PMID 30069046)
- Jmy: single-cell sequencing (PMID 30069046)
- Spdef: single-cell sequencing (PMID 30069046)
- Ptgs1: single-cell sequencing (PMID 30069046)
- Il4ra: single-cell sequencing (PMID 30069046)
- Gm12115: single-cell sequencing (PMID 30069046)
- Ptpn18: single-cell sequencing (PMID 30069046)
- Alox5ap: single-cell sequencing (PMID 30069046)
- Cited2: single-cell sequencing (PMID 30069046)
- Tspan6: single-cell sequencing (PMID 30069046)
- Cdc42bpa: single-cell sequencing (PMID 30069046)
- Skap2: single-cell sequencing (PMID 30069046)
- Rgs13: single-cell sequencing (PMID 30069046)
- Ypel2: single-cell sequencing (PMID 30069046)
- Ndufaf5: single-cell sequencing (PMID 30069046)
- Smarca2: single-cell sequencing (PMID 30069046)
- Gfra2: single-cell sequencing (PMID 30069046)
- Ttll11: single-cell sequencing (PMID 30069046)
- Rac2: single-cell sequencing (PMID 30069046)
- Creb3l4 (cAMP responsive element binding protein 3-like 4): single-cell sequencing (PMID 30069046)
- Slitrk6: single-cell sequencing (PMID 30069046)
- Pde2a: single-cell sequencing (PMID 30069046)
- Fes: single-cell sequencing (PMID 30069046)
- Espn: single-cell sequencing (PMID 30069046)
- Coprs: single-cell sequencing (PMID 30069046)
- Gga2: single-cell sequencing (PMID 30069046)
- Lmo2: single-cell sequencing (PMID 30069046)
- Cap1: single-cell sequencing (PMID 30069046)
- Pgm2: single-cell sequencing (PMID 30069046)
- Rmnd5a: single-cell sequencing (PMID 30069046)
- Ppt1: single-cell sequencing (PMID 30069046)
- Mansc1: single-cell sequencing (PMID 30069046)
- Dab1: single-cell sequencing (PMID 30069046)
- Nrgn (neurogranin): single-cell sequencing (PMID 30069046)
- Nrep: single-cell sequencing (PMID 30069046)
- Slco4a1: single-cell sequencing (PMID 30069046)
- Pld1: single-cell sequencing (PMID 30069046)
- Kirrel3: single-cell sequencing (PMID 30069046)
- Cmip: single-cell sequencing (PMID 30069046)
- 2810025M15Rik: single-cell sequencing (PMID 30069046)
- Pamr1: single-cell sequencing (PMID 30069046)
- Pik3r5: single-cell sequencing (PMID 30069046)
- Dclk1 (doublecortin-like kinase 1): single-cell sequencing (PMID 30069046)
- Prmt2: single-cell sequencing (PMID 30069046)
- Atp2a3: single-cell sequencing (PMID 30069046)
- Tmem245: single-cell sequencing (PMID 30069046)
- Cnn3: single-cell sequencing (PMID 30069046)
- Camk2d: single-cell sequencing (PMID 30069046)
- Tmem131l: reported as D930015E06Rik; single-cell sequencing (PMID 30069046)
- Man1a: single-cell sequencing (PMID 30069046)
- Gm10108: single-cell sequencing (PMID 30069046)
- Avil: single-cell sequencing (PMID 30069046)
- Slc4a2: single-cell sequencing (PMID 30069046)
- Gm4952: single-cell sequencing (PMID 30069046)
- Unc5d: single-cell sequencing (PMID 30069046)
- Lgr5: single-cell sequencing (PMID 30069046)
- Limd2: single-cell sequencing (PMID 30069046)
- Strip2: single-cell sequencing (PMID 30069046)
- Ankrd33b (ankyrin repeat domain 33B): single-cell sequencing (PMID 30069046)
- Pitpnc1: single-cell sequencing (PMID 30069046)
- Rgs21: single-cell sequencing (PMID 30069046)
- 44812: single-cell sequencing (PMID 30069046)
- Bcl2l14: single-cell sequencing (PMID 30069046)
- Ly6g6d (lymphocyte antigen 6 family member G6D): single-cell sequencing (PMID 30069046)
- Alkbh7: single-cell sequencing (PMID 30069046)
- Fads2b: reported as 4833423E24Rik; single-cell sequencing (PMID 30069046)
- DCKL1: review (PMID 30427276)
- Erlin1: single-cell sequencing (PMID 30069046)
- Rbm38: single-cell sequencing (PMID 30069046)
- Gpr137b: single-cell sequencing (PMID 30069046)
- Degs2 (delta 4-desaturase, sphingolipid 2): single-cell sequencing (PMID 30069046)
- Adgrg6: single-cell sequencing (PMID 30069046)
- Lgals9: single-cell sequencing (PMID 30069046)
- Kctd3: single-cell sequencing (PMID 30069046)
- Oxr1: single-cell sequencing (PMID 30069046)
- Sema7a: single-cell sequencing (PMID 30069046)
- Pou2af2 (POU domain, class 2, associating factor 2): single-cell sequencing (PMID 30069046)
- Cd47: single-cell sequencing (PMID 30069046)
- Ssbp1 (single-stranded DNA binding protein 1): single-cell sequencing (PMID 30069046)
- Ano10: single-cell sequencing (PMID 30069046)
- Fyb1: single-cell sequencing (PMID 30069046)
- Dmxl2: single-cell sequencing (PMID 30069046)
- Itgb6: single-cell sequencing (PMID 30069046)
- Litaf: single-cell sequencing (PMID 30069046)
- Wnk2: single-cell sequencing (PMID 30069046)
- Hck: single-cell sequencing (PMID 30069046)
- H2aj: reported as H2afj; single-cell sequencing (PMID 30069046)
- Col16a1: single-cell sequencing (PMID 30069046)
- Rhog: single-cell sequencing (PMID 30069046)
- BC016579: single-cell sequencing (PMID 30069046)
- Ascl2: single-cell sequencing (PMID 30069046)
- Ero1b: reported as Ero1lb; single-cell sequencing (PMID 30069046)
- Fnbp1l: single-cell sequencing (PMID 30069046)
- Adamts13: single-cell sequencing (PMID 30069046)
- Plk2: single-cell sequencing (PMID 30069046)
- Card19 (caspase recruitment domain family, member 19): reported as 1110007C09Rik; single-cell sequencing (PMID 30069046)
- Man2b1 (mannosidase 2, alpha B1): single-cell sequencing (PMID 30069046)
- Kcnj2: single-cell sequencing (PMID 30069046)
- Vav1: single-cell sequencing (PMID 30069046)
- Hacd1: single-cell sequencing (PMID 30069046)
- Myo1b: single-cell sequencing (PMID 30069046)
- Fras1: single-cell sequencing (PMID 30069046)
- Id2: single-cell sequencing (PMID 30069046)
- Gpm6b: single-cell sequencing (PMID 30069046)
- St6gal2: single-cell sequencing (PMID 30069046)
- Rap2a: single-cell sequencing (PMID 30069046)
- Sh3bgrl: single-cell sequencing (PMID 30069046)
- Entpd3: single-cell sequencing (PMID 30069046)
- Chn2 (chimerin 2): single-cell sequencing (PMID 30069046)
- Selenom: reported as Selm; single-cell sequencing (PMID 30069046)
- Gm28048: single-cell sequencing (PMID 30069046)
- Sucnr1: single-cell sequencing (PMID 30069046)
- Mcub: reported as Ccdc109b; single-cell sequencing (PMID 30069046)
- TRMP5: review (PMID 30427276)
- Gm2a: single-cell sequencing (PMID 30069046)
- Inpp5b: single-cell sequencing (PMID 30069046)
- Bpgm (2,3-bisphosphoglycerate mutase): single-cell sequencing (PMID 30069046)
- Smoc1: single-cell sequencing (PMID 30069046)
- B3gat3: single-cell sequencing (PMID 30069046)
- Rcbtb1: single-cell sequencing (PMID 30069046)
- Ociad2: single-cell sequencing (PMID 30069046)
- Mctp1: single-cell sequencing (PMID 30069046)
- St6galnac2: single-cell sequencing (PMID 30069046)
- Tbc1d4: single-cell sequencing (PMID 30069046)
- Ckap4: single-cell sequencing (PMID 30069046)
- Zranb1 (zinc finger, RAN-binding domain containing 1): single-cell sequencing (PMID 30069046)
- Gba1: single-cell sequencing (PMID 30069046)
- Nlk: single-cell sequencing (PMID 30069046)
- B3gnt2 (UDP-GlcNAc:betaGal beta-1,3-N-acetylglucosaminyltransferase 2): single-cell sequencing (PMID 30069046)
- Hpgds: single-cell sequencing (PMID 30069046)
- Anxa4: single-cell sequencing (PMID 30069046)
- Lyn: single-cell sequencing (PMID 30069046)
- Atp1a2 (ATPase, Na+/K+ transporting, alpha 2 polypeptide): single-cell sequencing (PMID 30069046)
- Atat1 (alpha tubulin acetyltransferase 1): single-cell sequencing (PMID 30069046)
- Hap1: single-cell sequencing (PMID 30069046)
- Calb1: single-cell sequencing (PMID 30069046)
- Gng12: single-cell sequencing (PMID 30069046)
- H2-T23: single-cell sequencing (PMID 30069046)
- Spib: single-cell sequencing (PMID 30069046)
- Prcp: single-cell sequencing (PMID 30069046)
- Bmx: single-cell sequencing (PMID 30069046)
- Cd300lf: single-cell sequencing (PMID 30069046)
- Itgb7: single-cell sequencing (PMID 30069046)
- A3galt2: single-cell sequencing (PMID 30069046)
- Gm13772: single-cell sequencing (PMID 30069046)
- Rsu1: single-cell sequencing (PMID 30069046)
- Ethe1 (ethylmalonic encephalopathy 1): single-cell sequencing (PMID 30069046)
- Zmiz1: single-cell sequencing (PMID 30069046)
- Anapc10: single-cell sequencing (PMID 30069046)
- Mov10: single-cell sequencing (PMID 30069046)
- Ackr4: single-cell sequencing (PMID 30069046)
- Fyttd1: single-cell sequencing (PMID 30069046)
- Alox5 (arachidonate 5-lipoxygenase): single-cell sequencing (PMID 30069046)
- Zfp91: single-cell sequencing (PMID 30069046)
- Crot: single-cell sequencing (PMID 30069046)
- Gm13433: single-cell sequencing (PMID 30069046)
- Daam1: single-cell sequencing (PMID 30069046)
- Ninj1: single-cell sequencing (PMID 30069046)
- Krt18: single-cell sequencing (PMID 30069046)
- Clec4a1: single-cell sequencing (PMID 30069046)
- Gng13: single-cell sequencing (PMID 30069046)
- Cdh13: single-cell sequencing (PMID 30069046)
- Cyp2j6: single-cell sequencing (PMID 30069046)
- Ptpn6: single-cell sequencing (PMID 30069046)
- Cables2: single-cell sequencing (PMID 30069046)
- Trappc5: single-cell sequencing (PMID 30069046)
- Gas7: single-cell sequencing (PMID 30069046)
- Cdc42ep1: single-cell sequencing (PMID 30069046)
- Stk38l: single-cell sequencing (PMID 30069046)
- Csk (c-src tyrosine kinase): single-cell sequencing (PMID 30069046)
- Adgrb2: single-cell sequencing (PMID 30069046)
- Trim43b: single-cell sequencing (PMID 30069046)
- Marcksl1 (MARCKS-like 1): single-cell sequencing (PMID 30069046)
- Cyp7b1: single-cell sequencing (PMID 30069046)
- Atf7ip: single-cell sequencing (PMID 30069046)
- Acsl4: single-cell sequencing (PMID 30069046)
- Ncoa7: single-cell sequencing (PMID 30069046)
- Miga1: reported as Fam73a; single-cell sequencing (PMID 30069046)
- Lrp12: single-cell sequencing (PMID 30069046)
- Igsf8: single-cell sequencing (PMID 30069046)
- Irag2: reported as Lrmp; single-cell sequencing (PMID 30069046)
- Itga9: single-cell sequencing (PMID 30069046)
- Cacnb4: single-cell sequencing (PMID 30069046)
- Rnasel: single-cell sequencing (PMID 30069046)
- Ltc4s: single-cell sequencing (PMID 30069046)
- Reep5: single-cell sequencing (PMID 30069046)
- Clmn: single-cell sequencing (PMID 30069046)
- Pgm2l1: single-cell sequencing (PMID 30069046)
- Calm2: single-cell sequencing (PMID 30069046)
- Gamt: single-cell sequencing (PMID 30069046)
- Kdm4a: single-cell sequencing (PMID 30069046)
- Cacna2d2: single-cell sequencing (PMID 30069046)
- Sox9: single-cell sequencing (PMID 30069046)
- Gnai2: single-cell sequencing (PMID 30069046)
- Heg1: single-cell sequencing (PMID 30069046)
- Ano7: single-cell sequencing (PMID 30069046)
- Rasl11b: single-cell sequencing (PMID 30069046)
- Arhgef2: single-cell sequencing (PMID 30069046)
- Etv6: single-cell sequencing (PMID 30069046)
- Il13ra1: single-cell sequencing (PMID 30069046)
- Ovol3: single-cell sequencing (PMID 30069046)
- Rflna (refilin A): reported as Fam101a; single-cell sequencing (PMID 30069046)
- Trak1: single-cell sequencing (PMID 30069046)
- Sh2d6: single-cell sequencing (PMID 30069046)
- Atp23 (ATP23 metallopeptidase and ATP synthase assembly factor homolog): reported as Xrcc6bp1; single-cell sequencing (PMID 30069046)
- Mn1: single-cell sequencing (PMID 30069046)
- Pcdh20: single-cell sequencing (PMID 30069046)
- Fxyd6: single-cell sequencing (PMID 30069046)
- Cpq: single-cell sequencing (PMID 30069046)
- Camta2: single-cell sequencing (PMID 30069046)
- Neu1 (neuraminidase 1): single-cell sequencing (PMID 30069046)
- Slc9a8: single-cell sequencing (PMID 30069046)
- Ehf: single-cell sequencing (PMID 30069046)
- Trpm5: single-cell sequencing (PMID 30069046)
- Tnc: single-cell sequencing (PMID 30069046)
- Il17rb: single-cell sequencing (PMID 30069046)
- Cdh2: single-cell sequencing (PMID 30069046)
- Kcnq3: single-cell sequencing (PMID 30069046)
- Suco: single-cell sequencing (PMID 30069046)
- Sptlc2: single-cell sequencing (PMID 30069046)
- Ivns1abp: single-cell sequencing (PMID 30069046)
- Nus1: single-cell sequencing (PMID 30069046)
- 3425401B19Rik: single-cell sequencing (PMID 30069046)
- Vps4a: single-cell sequencing (PMID 30069046)
- Sort1: single-cell sequencing (PMID 30069046)
- Stard5: single-cell sequencing (PMID 30069046)
- Pou2af3: reported as Gm684; single-cell sequencing (PMID 30069046)
- Chi3l1: single-cell sequencing (PMID 30069046)
- Hmx2: single-cell sequencing (PMID 30069046)
- Jakmip2: single-cell sequencing (PMID 30069046)
- Pfkfb3: single-cell sequencing (PMID 30069046)
- Noct: reported as Ccrn4l; single-cell sequencing (PMID 30069046)
- Rab11fip4: single-cell sequencing (PMID 30069046)
- Lima1: single-cell sequencing (PMID 30069046)
- Commd1: single-cell sequencing (PMID 30069046)
- Pnpla6: single-cell sequencing (PMID 30069046)
- Camk2b: single-cell sequencing (PMID 30069046)
- Tle4: single-cell sequencing (PMID 30069046)
- Inpp5d: single-cell sequencing (PMID 30069046)
- Sh2d7: single-cell sequencing (PMID 30069046)
- Sptb: single-cell sequencing (PMID 30069046)
- Vps13d: single-cell sequencing (PMID 30069046)
- Txndc16: single-cell sequencing (PMID 30069046)
- Wdr25: single-cell sequencing (PMID 30069046)
- Kin: single-cell sequencing (PMID 30069046)
- Ly6g6f: single-cell sequencing (PMID 30069046)
- Adgrl3: single-cell sequencing (PMID 30069046)
- Pcmtd1: single-cell sequencing (PMID 30069046)
- Fktn (fukutin): single-cell sequencing (PMID 30069046)
- Nav2: single-cell sequencing (PMID 30069046)
- Hsp90b1: single-cell sequencing (PMID 30069046)
- Etv1: single-cell sequencing (PMID 30069046)
- Kmt2e: single-cell sequencing (PMID 30069046)
- Ccdc28b: single-cell sequencing (PMID 30069046)
- Shroom3: single-cell sequencing (PMID 30069046)
- Gnat3: single-cell sequencing (PMID 30069046)
- Harbi1 (harbinger transposase derived 1): single-cell sequencing (PMID 30069046)
- Pygl (liver glycogen phosphorylase): single-cell sequencing (PMID 30069046)
- Rgs2: single-cell sequencing (PMID 30069046)
- Zfp428: single-cell sequencing (PMID 30069046)
- 2210016L21Rik: single-cell sequencing (PMID 30069046)
- Arhgap4: single-cell sequencing (PMID 30069046)
- Pnpla3 (patatin-like phospholipase domain containing 3): single-cell sequencing (PMID 30069046)
- Hoxa5: single-cell sequencing (PMID 30069046)
- Kctd12: single-cell sequencing (PMID 30069046)
- Mgll: single-cell sequencing (PMID 30069046)
- Adgrf3: single-cell sequencing (PMID 30069046)
- Nkd1: single-cell sequencing (PMID 30069046)
- Zxdc: single-cell sequencing (PMID 30069046)
- Shkbp1: single-cell sequencing (PMID 30069046)
- Matk: single-cell sequencing (PMID 30069046)
- Acly: single-cell sequencing (PMID 30069046)
- Pcolce2: single-cell sequencing (PMID 30069046)
- Enox2 (ecto-NOX disulfide-thiol exchanger 2): single-cell sequencing (PMID 30069046)
- Ap1s2: single-cell sequencing (PMID 30069046)
- Col4a4: single-cell sequencing (PMID 30069046)
- Mpzl1: single-cell sequencing (PMID 30069046)
- Rassf6: single-cell sequencing (PMID 30069046)
- Zfhx3: single-cell sequencing (PMID 30069046)
- Btbd3 (BTB domain containing 3): single-cell sequencing (PMID 30069046)
- α-gustducin: review (PMID 30427276)
- Enc1: single-cell sequencing (PMID 30069046)
- Pink1 (PTEN induced putative kinase 1): single-cell sequencing (PMID 30069046)
- Foxe1: single-cell sequencing (PMID 30069046)
- Sulf1: single-cell sequencing (PMID 30069046)
- Plac8: single-cell sequencing (PMID 30069046)
- Gnb3: single-cell sequencing (PMID 30069046)
- Col9a3: single-cell sequencing (PMID 30069046)
- Pdlim7: single-cell sequencing (PMID 30069046)
- Scp2: single-cell sequencing (PMID 30069046)
- Pou2f3: single-cell sequencing (PMID 30069046)
- Gcnt1: single-cell sequencing (PMID 30069046)
- Snx7: single-cell sequencing (PMID 30069046)
- Pik3cg: single-cell sequencing (PMID 30069046)
- Gtf2f2: single-cell sequencing (PMID 30069046)
- Ephb4: single-cell sequencing (PMID 30069046)
- Adgrg2 (adhesion G protein-coupled receptor G2): single-cell sequencing (PMID 30069046)
- Ube2j1: single-cell sequencing (PMID 30069046)
- Nfatc1: single-cell sequencing (PMID 30069046)
- Plod3: single-cell sequencing (PMID 30069046)
- Ilrun: reported as D17Wsu92e; single-cell sequencing (PMID 30069046)
- Ncstn: single-cell sequencing (PMID 30069046)
- Cyria: reported as Fam49a; single-cell sequencing (PMID 30069046)
- Samd14: single-cell sequencing (PMID 30069046)
- L1cam: single-cell sequencing (PMID 30069046)
- Stox2: single-cell sequencing (PMID 30069046)
- Anxa6: single-cell sequencing (PMID 30069046)
- Nfyc: single-cell sequencing (PMID 30069046)
- Wfdc18: single-cell sequencing (PMID 30069046)
- Ms4a15: single-cell sequencing (PMID 30069046)

Cell type: Brush cell (Tuft cell), Lung
Cell Ontology: CL:0002204
Papers: A single-cell atlas of the airway epithelium reveals the CFTR-rich pulmonary ionocyte. Nature 2018 (PMID 30069046) | Building and Regenerating the Lung Cell by Cell. Physiological reviews 2019 (PMID 30427276)
